Organism: Homo sapiens
Source: ChEA3 tissue library, circulatory
Content: genes co-expressed with the factor in samples of this tissue

Co-expressed genes (300):
USP18, CMPK2, RIGI, ACR, RSAD2, MC5R, SMTNL1, ABCB11, HELZ2, MX1, TEKT1, SLC8A2, IFIT3, SNAPC1, IFIT5, SRMS, IFI6, IFIT1, DCLRE1CP1, TECTA, IFIH1, ATP2B3, RP11-1277A3.2, DDX60L, TDRD7,
HERC6, CEACAM20, TRPM1, OR7E115P, EPSTI1, ZNFX1, CANX, PALM2AKAP2, RP11-476C8.2, MIA-RAB4B, FBXO39, SP110, ISG15, OAS3, NHLH1, DTX3L, OAS2, NPBWR1, OASL, ERN1, SMIM23, SQSTM1, IRF7, HSD3B2, SAMD9,
EPHA8, RP4-641G12.3, FAM194C, TRIM14, DASS-161H22.6, BRAP, ZNF697, NLRP9, ATXN1L, GPATCH1, CTRB2, ETV7, FUT7, MX2, DDX60, IFNA20P, BCAN, CD274, ZCCHC2, ZKSCAN2, GJB4, USP36, CTRB1, OAS1, RRH,
OR2K2, CYP1A1, GRIK4, INO80, RP1-102E24.6, NOP14, NXF5, ZRSR2P1, ARL14, PNPT1, ZBED4, PARP12, RPS20P23, STX1A, CDC42EP1, SLC35G2, DHX58, PARP9, MAJIN, EPHA2, RRN3, RP11-113K21.3, SHFL, SH2D4B, UNC5CL,
RTP4, CDV3, IFIT2, PARP10, GABRR2, HSD17B3, HERC5, LLNLR-304A6.2, N4BP1, VWA3A, PRSS51, HSF5, RNF213, GMEB2, GDF15, IFI16, IFITM1, RP11-1319K7.1, RP11-195E2.2, MATN1, SLC15A3, EIF4G1, IL4I1, TRIM25, GNAT1,
RRP1B, CMTR1, AJUBA, AOC2, NR3C2, SLC5A11, NOTCH1, FBXO28, OR7E26P, EGFL7, ATE1OSP, ADAR, CCNB3, PYY2, GOLGA8H, PML, MARS2, CLDN6, UTP25, GAL3ST1, RNF148, NEURL3, NLGN3, LRIT3, ZNF438,
LY6G6C, SLC6A13, TMEM62, PTPN1, DGCR8, TAP2, LRRC59, PKN1, AKAP17A, NUP98, KCMF1, BNIP5, RNF6, GJB5, BATF2, AP3D1, MERTK, KCNG3, GPR75, RP11-331F4.4, HGFAC, CAMSAP1, LAMB1, RP5-1055C14.6, EXOC2,
SHISA5, RASA3, KIFC3, SART3, ARHGAP29, CLEC9A, OR10J3, TRIM21, SP6, TLK2, EIF2AK2, RP11-466G12.3, PLCH2, AVPR2, FERMT3, RP11-177C12.1, PRDM4, ANO7L1, RP11-195E2.1, GPR142, RP11-55J15.2, DDX21, SP140L, AC079325.5, BRPF3,
XPO5, SMCR8, DHX37, SYNJ2, EXOC1, AEN, SERINC4, RP11-694I15.7, PRSS3P4, DDX31, PABPC1L2B, IFNA22P, SUPT20H, RAD21L1, ZBTB49, SLC25A28, MCM3AP, OLIG2, IFI44, NKPD1, PPAN-P2RY11, TSSK5P, PLSCR1, TRIM22, CSRNP1,
RAD23BP3, SLC10A5, CEP104, RPTOR, OLFM5P, USP7, ZBTB40, AFF3, TIGD4, OR52K3P, TWNK, RPL23AP81, ACSM4, IFNB1, ANKLE2, UBR4, NUP153, RP11-362M19.1, AC017079.3, PALB2, AC021106.1, OOSP1, NDUFA5P8, TNFRSF10A, MTOR,
AMH, RP11-33O4.2, CORO7-PAM16, HSD3B1, TAP1, IL15RA, GH1, CHRFAM7A, GNG3, UNC93B1, GAK, LRSAM1, IFI27, EVC2, RP11-1348G14.6, TET3, SLC12A7, CYP21A1P, RNF133, ALKBH1, CACTIN, RP11-6L6.2, RP11-686D22.3, EN2, RP11-17M15.2,
SERPINE1, SUPT6H, SLC7A2, HPX, RP11-126O22.10, IPPK, RIPOR1, MYH9, ATP6V1G2-DDX39B, PTBP1, RP11-108F13.2, TADA2B, BHLHA15, RP11-112L18.1, YEATS2, TLR9, NCOR2, ZMYND8, FUCA1P1, NAV2, SAP130, PEAR1, OR10J7P, C16orf96, GTPBP1

Transcription factor: PRDM10 (PR/SET domain 10)
